regulation of plasma membrane sterol distribution
Canis lupus familiaris, Gene Ontology annotations

Any process that modulates the proportions or spatial arrangement of sterols in the plasma membrane.

Identifier: GO:0097036
Parent terms: is a plasma membrane organization; is a regulation of membrane lipid distribution
Aspect: biological process
Evidence codes: IEA electronic annotation

Genes annotated directly (1):
- ARV1 (ARV1 homolog, fatty acid homeostasis modulator): involved in, IEA
